# cib2

Organism: Homo sapiens
Source: Harmonizome dataset GeneRIF Biological Term Annotations
Set type: biological term
Association: gene-biological term associations from literature-supported statements describing functions of genes
Measurement: association by literature curation

calcium and integrin binding family member 2. The protein encoded by this gene is similar to that of KIP/CIB, calcineurin B, and calmodulin. The encoded protein is a calcium-binding regulatory protein that interacts with DNA-dependent protein kinase catalytic subunits (DNA-PKcs), and it is involved in photoreceptor cell maintenance. Mutations in this gene cause deafness, autosomal recessive, 48 (DFNB48), and also Usher syndrome 1J (USH1J). Alternative splicing results in multiple transcript variants. [provided by RefSeq, Jul 2014] (NCBI Entrez Gene Database, 10518)

Genes (3):
- MYO7A (myosin VIIA)
- CIB2 (calcium and integrin binding family member 2)
- WHRN (whirlin)
